GO term: arachidonate secretion
Species: Pseudomonas aeruginosa PAO1
Database: Gene Ontology annotations
Description: The controlled release of arachidonic acid from a cell or a tissue.
Identifier: GO:0050482
Synonyms: arachidonic acid secretion
Parent terms: is a icosanoid secretion; is a arachidonate transport
Aspect: biological process
Evidence codes: IEA electronic annotation

Genes annotated directly (1):
- PA1887 (hypothetical protein): involved in, IEA
